# defense response

Organism: Xenopus tropicalis
Source: Gene Ontology annotations
Aspect: biological process
Further genes annotated only to more specific terms: 349
Evidence codes: IBA biological aspect of ancestor; IEA electronic annotation

Reactions, triggered in response to the presence of a foreign body or the occurrence of an injury, which result in restriction of damage to the organism attacked or prevention/recovery from the infection caused by the attack.

Genes annotated directly (3):
- acod1la (aconitate decarboxylase 1 like gene a [provisional]): acts upstream of or within, IEA | involved in, IBA
- acod1lb (aconitate decarboxylase 1 like gene b): acts upstream of or within, IEA | involved in, IBA
- acod1 (aconitate decarboxylase 1): acts upstream of or within, IEA | involved in, IBA

Genes annotated directly: acts upstream of or within, IEA (25):
- cd40 (CD40 molecule, TNF receptor superfamily member 5)
- cxcl10 (C-X-C motif chemokine ligand 10)
- cxcl12 (C-X-C motif chemokine ligand 12)
- cxcl13 (C-X-C motif chemokine ligand 13)
- cxcl2 (C-X-C motif chemokine ligand 2)
- cxcl8a (C-X-C motif chemokine ligand 8a gene 1)
- cxcl8a.2 (C-X-C motif chemokine ligand 8a gene 2)
- cxcl8b.2 (C-X-C motif chemokine ligand 8b gene 2)
- cxcl9 (C-X-C motif chemokine ligand 9)
- ifn4 (type I intron-contaning interferon 4)
- ifngr1 (interferon gamma receptor 1)
- ikbke (inhibitor of nuclear factor kappa B kinase subunit epsilon)
- LOC101731222 (uncharacterized LOC101731222)
- LOC101732593 (cathelicidin-related peptide Oh-Cath)
- LOC101732654 (protegrin-3-like)
- LOC105947511 (cathelicidin-related peptide lutzicidin)
- LOC116407923 (interferon alpha-4-like)
- LOC116407924 (interferon alpha-3-like)
- LOC116407943 (uncharacterized LOC116407943)
- LOC116408033 (interferon omega-1-like)
- LOC116411106 (small cysteine-rich protein 1-like)
- lyn (LYN proto-oncogene, Src family tyrosine kinase)
- tbk1 (TANK binding kinase 1)
- tnfrsf11a (tumor necrosis factor receptor superfamily member 11a)
- was (WASP actin nucleation promoting factor)

Genes annotated directly: involved in, IBA (13):
stat3.2, nox4, stat4, stat1, duox1, nox5, duox2, stat5b, nox1, stat6, stat3, stat2, cybb

Identifier: GO:0006952
Synonyms: defence response; physiological defense response
Parent terms: is a response to stress
Child terms with annotated genes: respiratory burst involved in defense response (1); inflammatory response (102); cellular defense response (1); defense response to bacterium (38); defense response to fungus (1); defense response to virus (142); defense response to other organism (239)
